# posterior midgut

Organism: Homo sapiens
Source: Harmonizome dataset TISSUES Text-mining Tissue Protein Expression Evidence Scores
Set type: tissue
Association: protein-tissue associations from automated text-mining of biomedical literature
Measurement: association by text-mining

Genes (48):
- CTRL (chymotrypsin like)
- LRRC25 (leucine rich repeat containing 25)
- CTSL (cathepsin L)
- TMC1 (transmembrane channel like 1)
- CPA2 (carboxypeptidase A2)
- QRSL1 (glutaminyl-tRNA amidotransferase subunit QRSL1)
- GALNT12 (polypeptide N-acetylgalactosaminyltransferase 12)
- ZFR (zinc finger RNA binding protein)
- DCLRE1C (DNA cross-link repair 1C)
- CPD (carboxypeptidase D)
- YJU2B (YJU2 splicing factor homolog B)
- ATP11A (ATPase phospholipid transporting 11A)
- LAP3 (leucine aminopeptidase 3)
- ANPEP (alanyl aminopeptidase, membrane)
- FNDC3A (fibronectin type III domain containing 3A)
- AMPD2 (adenosine monophosphate deaminase 2)
- DNAH8 (dynein axonemal heavy chain 8)
- KHDRBS3 (KH RNA binding domain containing, signal transduction associated 3)
- ATP6V0A1 (ATPase H+ transporting V0 subunit a1)
- P4HTM (prolyl 4-hydroxylase, transmembrane)
- TSC2 (TSC complex subunit 2)
- SHMT2 (serine hydroxymethyltransferase 2)
- RHEB (Ras homolog, mTORC1 binding)
- NPS (neuropeptide S)
- TSC1 (TSC complex subunit 1)
- CHIT1 (chitinase 1)
- TREH (trehalase)
- DBI (diazepam binding inhibitor, acyl-CoA binding protein)
- SHMT1 (serine hydroxymethyltransferase 1)
- CTSS (cathepsin S)
- CPA6 (carboxypeptidase A6)
- CRY1 (cryptochrome circadian regulator 1)
- CNOT2 (CCR4-NOT transcription complex subunit 2)
- HSPA4 (heat shock protein family A (Hsp70) member 4)
- CTSD (cathepsin D)
- CPB1 (carboxypeptidase B1)
- ADSL (adenylosuccinate lyase)
- PRDX5 (peroxiredoxin 5)
- ALPG (alkaline phosphatase, germ cell)
- ALPL (alkaline phosphatase, biomineralization associated)
- ALPP (alkaline phosphatase, placental)
- PLCG1 (phospholipase C gamma 1)
- ACE (angiotensin I converting enzyme)
- CCK (cholecystokinin)
- ANK1 (ankyrin 1)
- GATA4 (GATA binding protein 4)
- CXCR4 (C-X-C motif chemokine receptor 4)
- NOTCH1 (notch receptor 1)
